# PMC8975871-41467 2022 29235 MOESM5 ESM.xlsx-AA-Analyte TEAD1

Organism: Homo sapiens
Source: Enrichr library Rummagene transcription factors
Set type: gene sets mined from supplementary tables of open-access papers
Resource: https://rummagene.com/

Genes (81):
ADA ADGRG1 ANGPT2 ARG1 CA9 CASP8 CCL15 CCL17 CCL18 CCL19 CCL2 CCL20 CCL23 CCL3 CCL3L1 CCL3L3 CCL4 CCL4L1 CCL4L2 CCL7 CD244 CD27 CD274 CD28 CD4
CD40 CD40LG CD5 CD70 CD83 CD8A CRTAM CSF1 CX3CL1 CXCL1 CXCL10 CXCL11 CXCL13 CXCL2 CXCL3 CXCL5 CXCL6 CXCL9 DCN EGF FASLG FGF2 GZMA GZMB GZMH
HGF ICOSLG IL10 IL12RB1 IL18 IL4 IL5 IL6 IL7 KDR KLRD1 LAMP3 MMP12 MMP7 NCR1 NOS3 PDCD1 PDCD1LG2 PGF PTN TEK TNFRSF12A TNFRSF21 TNFRSF4 TNFRSF9
TNFSF10 TNFSF12 TNFSF12-TNFSF13 TNFSF14 VEGFA VEGFC

Study: PMC8975871
